Disease: separation anxiety disorder
Species: Rattus norvegicus
Database: Alliance of Genome Resources disease annotations
Description: An anxiety disorder that involves the feeling of excessive and inappropriate levels of anxiety over being separated from a person to whom the individual has a strong emotional attachment or place.
Identifier: DOID:10685
Synonyms: separation anxiety
Parent terms: is a anxiety disorder; is a Neurodevelopmental Disorders
Evidence codes: IEP expression pattern

Associated genes (1):
- Ngf (nerve growth factor): marker, IEP PMID:24407463
